Organism: Homo sapiens
Source: Enrichr library Reactome 2022
Set type: genes taking part in a curated pathway
Resource: https://reactome.org/download-data

Genes (21):
- APP (amyloid beta precursor protein)
- BCL2L11 (BCL2 like 11)
- CAPN1 (calpain 1)
- CAPN2 (calpain 2)
- CAPNS1 (calpain small subunit 1)
- CAPNS2 (calpain small subunit 2)
- CDC25A (cell division cycle 25A)
- CDC25B (cell division cycle 25B)
- CDC25C (cell division cycle 25C)
- CDK5 (cyclin dependent kinase 5)
- CDK5R1 (cyclin dependent kinase 5 regulatory subunit 1)
- ERC2 (ELKS/RAB6-interacting/CAST family member 2)
- FASLG (Fas ligand)
- FOXO3 (forkhead box O3)
- GOLGA2 (golgin A2)
- JUN (Jun proto-oncogene, AP-1 transcription factor subunit)
- LMNA (lamin A/C)
- LMNB1 (lamin B1)
- PRDX1 (peroxiredoxin 1)
- PRDX2 (peroxiredoxin 2)
- YWHAE (tyrosine 3-monooxygenase/tryptophan 5-monooxygenase activation protein epsilon)

Gene list: Deregulated CDK5 Triggers Neurodegenerative Pathways In Alzheimers Disease Models R-HSA-8862803
